Organism: Homo sapiens
Source: miEAA, miRBase Seed family mature

microRNAs (1):
- hsa-miR-8081

microRNA set: UUGAGUC
